microRNA set: negative regulation of synaptic transmission, glutamatergic (GO:0051967)
Species: Mus musculus
Database: miEAA, GO Annotations indirect mature

microRNAs (46):
- mmu-let-7b-5p
- mmu-let-7d-5p
- mmu-miR-100-5p
- mmu-miR-124-3p
- mmu-miR-129-5p
- mmu-miR-136-5p
- mmu-miR-148a-3p
- mmu-miR-148b-3p
- mmu-miR-152-3p
- mmu-miR-15a-5p
- mmu-miR-181a-5p
- mmu-miR-185-5p
- mmu-miR-1897-5p
- mmu-miR-1960
- mmu-miR-199a-5p
- mmu-miR-19b-3p
- mmu-miR-301b-3p
- mmu-miR-3082-3p
- mmu-miR-324-3p
- mmu-miR-329-3p
- mmu-miR-340-5p
- mmu-miR-3473a
- mmu-miR-362-3p
- mmu-miR-362-5p
- mmu-miR-3969
- mmu-miR-425-5p
- mmu-miR-466d-5p
- mmu-miR-466f-3p
- mmu-miR-466i-3p
- mmu-miR-466i-5p
- mmu-miR-466k
- mmu-miR-466l-5p
- mmu-miR-466m-3p
- mmu-miR-466n-3p
- mmu-miR-466o-3p
- mmu-miR-466q
- mmu-miR-5124a
- mmu-miR-541-5p
- mmu-miR-676-3p
- mmu-miR-677-5p
- mmu-miR-741-3p
- mmu-miR-758-3p
- mmu-miR-882
- mmu-miR-9-5p
- mmu-miR-99a-5p
- mmu-miR-99b-5p
